cellular response to salt stress
Candida dubliniensis CD36, Gene Ontology annotations

Any process that results in a change in state or activity of a cell (in terms of movement, secretion, enzyme production, gene expression, etc.) as a result of a stimulus indicating an increase or decrease in the concentration of salt (particularly but not exclusively sodium and chloride ions) in the environment.

Identifier: GO:0071472
Synonyms: cellular response to ionic osmotic stress; cellular salinity response
Parent terms: is a response to salt stress; is a cellular response to osmotic stress
Aspect: biological process
Evidence codes: IEA electronic annotation

Genes annotated directly (1):
- CBK1 (serine/threonine protein kinase): acts upstream of or within, IEA
